Disease: nuclear type mitochondrial complex I deficiency 32
Species: Homo sapiens
Database: Rat Genome Database disease ontology annotations
Description: A nuclear type mitochondrial complex I deficiency that has material basis in homozygous or compound heterozygous mutation in the NDUFB8 gene on chromosome 10q24.31.
Identifier: DOID:0112080
Synonyms: MC1DN32; NDUFB8-RELATED CONDITION
Parent terms: is a autosomal recessive disease; is a nuclear type mitochondrial complex I deficiency
Evidence codes: IAGP association of genotype and phenotype

Genes annotated directly (1):
- NDUFB8 (NADH:ubiquinone oxidoreductase subunit B8): IAGP from ClinVar; IAGP from OMIM; IAGP from ClinVar PMID:25741868; 1 more
